Organism: Rattus norvegicus
Source: Alliance of Genome Resources disease annotations
Evidence codes: IEA electronic annotation

Associated genes (1):
- Dnai1 (dynein, axonemal, intermediate chain 1): implicated via orthology, IEA based on DNAI1 (Hsa), Dnai1 (Mmu)

Disease: primary ciliary dyskinesia 1
A primary ciliary dyskinesia that is characterized by autosomal recessive inheritance with outer dynein arm defect and in about half of patients situs inversus and has material basis in compound heterozygous mutation in the DNAI1 gene on chromosome 9p13.
Identifier: DOID:0110594
Synonyms: CILD1; primary ciliary dyskinesia 1 with or without situs inversus
Parent terms: is a primary ciliary dyskinesia
